Organism: Homo sapiens
Source: miEAA, miRTarBase mature

microRNAs (53):
- hsa-miR-300
- hsa-miR-3159
- hsa-miR-876-5p
- hsa-miR-24-3p
- hsa-miR-27a-5p
- hsa-miR-548f-3p
- hsa-miR-1185-2-3p
- hsa-miR-4795-3p
- hsa-miR-8055
- hsa-miR-892c-3p
- hsa-miR-452-5p
- hsa-miR-1185-1-3p
- hsa-miR-4789-5p
- hsa-miR-98-3p
- hsa-let-7f-2-3p
- hsa-miR-627-5p
- hsa-miR-548ah-3p
- hsa-miR-5702
- hsa-miR-548x-3p
- hsa-miR-3174
- hsa-miR-548a-3p
- hsa-miR-6882-5p
- hsa-miR-548am-3p
- hsa-miR-320a-3p
- hsa-miR-2052
- hsa-let-7b-3p
- hsa-miR-373-5p
- hsa-miR-937-5p
- hsa-let-7f-1-3p
- hsa-miR-149-5p
- hsa-miR-1296-5p
- hsa-miR-548aj-3p
- hsa-miR-4490
- hsa-miR-8081
- hsa-miR-17-3p
- hsa-miR-548az-3p
- hsa-miR-652-3p
- hsa-miR-548ar-3p
- hsa-miR-3167
- hsa-miR-548e-3p
- hsa-miR-548j-3p
- hsa-miR-4774-5p
- hsa-let-7a-3p
- hsa-miR-371b-5p
- hsa-miR-4666a-3p
- hsa-miR-4676-3p
- hsa-miR-381-3p
- hsa-miR-616-5p
- hsa-miR-548g-3p
- hsa-miR-3613-3p
- hsa-miR-1303
- hsa-miR-548ae-3p
- hsa-miR-548aq-3p

microRNA set: RPS16
